microRNA set: CACAGCC
Species: Gallus gallus
Database: miEAA, miRBase Seed family mature

microRNAs (2):
gga-miR-12286-3p gga-miR-3594-5p
